Organism: Homo sapiens
Source: Harmonizome dataset Klijn et al., Nat. Biotechnol., 2015 Cell Line Gene Expression Profiles
Set type: cell line
Association: gene-cell line associations by differential expression of gene across cell lines
Measurement: gene expression by RNA-seq

High expression (1502):
DLX2, PLEKHA8P1, PAQR3, GXYLT1, STAG3, LNX1, ARID2, WEE2-AS1, GPRASP3, GPC2, ARMCX5-GPRASP2, CCDC88A, GPRASP2, LOC643387, DENND11, PROSER1, RPAP3, HINT3, SBK1, PUS7L, DLX1, RNY5, CEP41, CASTOR3P, PKP4,
BRSK1, YPEL1, POLD1, RNF144A, NYAP1, RIC8B, BRSK2, GAD1, MORC2, MIB1, CHD7, B4GALNT4, FAM168B, PPHLN1, CALM3, CHIC2, DTD1, DCAF16, DYNC1I2, HMGCS1, TMTC4, STRN4, ZNF516, CSTPP1, GCH1,
RBM12B, PGAP1, FAM171A2, XPO6, PCCA, CCNB3, KATNIP, TMEFF1, MSANTD3-TMEFF1, NUP58, CAMSAP1, C1orf21, UBN1, ANKRD53, KIF27, FIP1L1, FXR2, LINC00938, KLHL8, CCDC171, EXTL3, SCAF11, JADE3, SLC38A1, TUBGCP3,
AUTS2, CELSR3, C5orf34, FBF1, FAM241B, NXT2, BUB3, ADAM22, ACVR1C, LINC00641, BIRC5, CKAP5, APTR, C1QL3, TENT4A, SNAPC3, MDK, YAF2, PHF21A, BCORL1, RFX3, UBE2R2, SCML2, CCNF, ZCRB1,
SMARCD1, SMKR1, RMI1, ULK2, SPA17, LIG1, SLX4, ERO1B, ZNF768, ZBTB12, AP3M2, IFT70A, SLC25A13, HSP90AA1, TRIM28, GRIP1, IFT70B, CEP131, UBE2S, RBM10, PHOSPHO2-KLHL23, NUDT17, ID2-AS1, FUZ, MCF2L2,
PIAS3, TEDC2, VAMP2, KLHL23, SEPTIN3, FAM234B, IFT38, RN7SL2, TSPYL4, CHRM4, CREBBP, ANAPC7, VPS37D, USP22, PEX5, MAP6D1, MEGF8, KCNIP2, FAM184A, FRS3, RAB2B, RYR1, DVL2, ANO6, RUNDC3B,
ARMH4, ZDHHC21, GSK3A, ZNF473, SRCAP, RUVBL2, POLI, RNF38, C17orf100, SPAST, GBA2, HSPH1, PSIP1, EMC10, TRAP1, GDI1, SMAD4, ZBTB39, GTF3C1, PPP5C, ARHGAP33, MAST2, UBN2, IRAK4, FAM117B,
DNAJA1, MARCKSL1, GGACT, ACTR3B, SOX4, MAP3K10, DEAF1, GDAP1, SMC1A, DDC, MTURN, RGS9BP, ZMYM2, CENPV, ZNF154, RUFY3, CAMSAP3, SLC30A3, MTMR4, COPG2, CTXN1, MAPK8IP1, DUSP16, SAP130, ELP1,
MARCHF6, MARK4, JAM3, PACC1, ZNF48, MAP3K15, TRIM44, POU2F1, ZSWIM9, KRABD2, EFNB3, KCTD13, NAA16, RPN2, L3MBTL1, ZNF397, HAUS6, HES6, ZNF611, KANSL3, USP11, CFAP210, PDZD4, SAE1, PLCG1,
SLC4A8, SLC2A13, CHTF18, BRD10, ADCY5, KLHL13, BORCS5, FSD1L, CSTF2, IRGQ, BRD1, SMPD5, C9orf72, NACAD, CPSF4, KNOP1, SMS, TEX14, FHIP1B, LOC145837, KAT8, CEP162, EHMT2, MIR4793, RNPS1,
FAM131A, KIF21A, ABI2, LIG4, CDIPTOSP, LRWD1, TMEM59L, SP4, BRD3, FAM229A, ZNF512, SPTBN4, EVL, KIRREL3, LOC100287944, CAVIN4, SLC36A4, TIGD3, ZSCAN32, PTPN11, ALOX12B, ZNF460, SYN1, TIMELESS, USP47,
CSNK1E, TAOK1, CEND1, YWHAG, METAP1D, CERK, ABL1, SBF1, TUBB2B, ZNF764, TTC23L, ENC1, ZNF853, CRLF3, ZNF483, FAM234A, ADGRB2, ARHGEF7, NAP1L4, SPTBN2, RNFT2, PICK1, MRPL28, NAPB, GPR156,
RIMKLA, DCHS1, CELF5, RALGAPA2, CCDC148, EXOC3L1, APC2, PRR14, SESTD1, CCT7, LOC81691, RSBN1L, NUP62, CD2BP2, PELP1, GNAZ, MTCL3, PAK4, COG6, GAREM2, TNRC6A, SCAI, BRD9, PANX1, PDXP,
DLL3, SMARCA5-AS1, HSF2, TCAF1, TUBA1A, GAB2, PRPF31, PLK1, KDM5A, MSI1, CLASP1, ANKS6, SMARCC2, ZNF664, KIF5A, KCTD17, GPRASP1, DHRS13, TMEM121B, HCN3, YWHAE, KLF12, RND2, CCDC40, PPM1N,
CCDC181, MED25, APOOL, HNRNPUL1, CNIH2, CKAP2, SAP25, PTPRN, PASK, NEB, TPD52, TMEM8B, CDK20, APPL2, LOC143666, SSRP1, EML5, IFT140, ANKRD13B, DOCK4, PLPP6, EFR3B, DEDD2, CDK8, ATAT1,
KIAA1958, RHOT2, CELF1, IRF2BP1, PIANP, MPP3, AGAP1, LOC100130027, MAPK15, RANBP6, KLHL2, ZFTA, FAM131B, LARGE2, ZNF670, LOC100506548, RAP2A, CCP110, DNALI1, KLHL9, APLP1, PEG10, CRNKL1, SATB1, EPHA10,
IFT81, ANKRD19P, RAPGEF1, RNF40, RHPN1, PRRC2B, HAUS5, SYT11, PMAIP1, PCLO, STAG3L4, MROH8, ATAD5, CLIP3, ZBTB10, CIB2, PARD3, HIRIP3, ABHD13, SEM1, MCM4, LRRC73, GFOD3P, TBCB, PTENP1,
PRKDC, ELMOD2, ZNF236, LIPE, SYNJ2BP, PREPL, KIF3C, RDM1, STMN1, ICE1, FAXC, PHF8, CCDC34, ZNF302, PHOSPHO2, MAPT, ZIC2, SCRIB, ARL6, MCM7, TP53I11, ATP2A1, RAB3IP, C17orf107, GARIN5A,
RBM12, RPRD1A, NSD2, ENO2, DROSHA, CAPN10, KCNIP2-AS1, FARP1, C18orf54, PITPNM1, KIRREL2, MAPK8IP2, TUG1, FKBP4, FBXL16, ALMS1, BLTP3A, ARGLU1, GPT2, BCL6B, CFAP61, CEP85, AKAP11, XKR9, RAB6B,
NIPSNAP1, PNCK, PLEKHM3, CPT1C, DHX35, SNRNP70, CELF3, AGAP3, RUNDC3A, MAPK8IP3, PGS1, CDK5R1, HACE1, NAT14, ZNF138, DCUN1D2, ZNF232, SAMD1, NAXD, AMBRA1, KIAA1549, INO80E, ATG4B, HRAS, RTN2,
TRIM68, CENPBD2P, TRAF3IP2-AS1, CABIN1, SFI1, BRCA2, NBPF3, EEF2K, CCNP, MAP1B, HSDL1, FAM135A, MADD, USP7, FNDC5, YEATS2, WDR62, FAM161A, ABCA17P, NELFA, GAREM1, GPRIN1, TRRAP, STMP1, STMN3,
ABLIM2, ARL6IP1, AKT3, ZDBF2, UBAP2, RINL, MED13, HPCA, MORC2-AS1, SLIT1, VASH1, DPF1, TTC3, PCCB, BAZ1B, SAMD4B, MAD2L2, ZC3H13, SOS1, DRC1, TMEM74B, ZNF517, TMEM94, MAP2, ARFGAP2,
FANCF, SMARCA5, FRY, RYR3, CTDP1, XRCC1, ACVR2B, ATP11C, PLA2G12A, ARHGAP39, STAU2, MORN4, ZNF24, HTATSF1, RSPH4A, LMTK2, CRACD, SMARCC1, KDM7A, ARF2P, HDAC6, ANKS3, PAFAH1B3, FUT1, GAL3ST3,
KIF1B, IFT122, TGFBR1, SLC38A2, BICD1, PPM1J, LOC100508329, CLYBL, PHTF2, NCR3LG1, TMEM170B, C12orf60, NRXN2, SPINDOC, PRPH, ATP1A3, ZC3H6, ZNF532, STX1B, TIGD7, NCS1, EFCAB13, SUB1, LOC692247, KIF3A,
PAXBP1, UBXN2B, UFM1, GLYR1, MTHFD2, SLC4A9, USP27X, C11orf58, SS18L1, GRIPAP1, LLGL1, TMEM151B, LIN7B, COCH, PSD, ZFP30, SCAPER, CSRNP2, AGBL5, DYRK1B, PPM1L, ADAMTSL4, NUDT15, CHD5, IL17D,
ZNF646, DYDC2, MRM1, HNRNPU, BSN, LMNTD2, GPALPP1, CEBPG, TTC21B, SGSM2, CPAP, LSM14B, RCBTB1, THAP8, SRRM3, NUDT16L1, MORN3, PCIF1, MAZ, ATG9B, SIPA1L2, AMN1, ARF5, KIF22, ROBO3,
MSL3B, ALDH1B1, IRAK1BP1, HUWE1, DMAC2, ZDHHC13, SPECC1L, POLR2J3, NIPBL, MIR3917, PVRIG, ZNF8, BRD3OS, SH2B1, CEP72, SPAG5, UBA2, C12orf76, CHRNB2, SRPK2, COQ7, NINL, NKAIN1, CHN2, TTC33,
SUPT20H, GNB1, DDHD1, KRABD3, NBEA, BIVM, MAST1, ZNF510, PIDD1, KCNH4, CSPG5, RASL11B, CARMIL3, SMARCA1, XAB2, KIFC2, MYO1H, CAMK2N2, LOC171391, MAPKAPK5, RNF32-DT, KBTBD6, FLJ22184, UNC79, RCOR2,
HSPA4L, FIZ1, MEGF11, FOXD2-AS1, TSHZ1, PLPPR3, KAT6A, LINC00294, CPLX1, XPR1, ZNHIT3, POLR2J2, KDM4A, RBFA, ADGRV1, MEIOC, GNG4, POLR3E, PCGF3, CEP104, SNN, QNG1, OXCT1, THSD1P1, RFC3,
ARRB2, MEX3B, ATXN2L, ELMO2, NEURL4, GLOD4, FRAS1, ARID1A, FAR1, CEP78, GDE1, KIF24, LRGUK, WDR54, CBL, PDE7A, SNHG28, SLC8A2, MIR600HG, LRBA, PTPDC1, HPF1, SREBF2, PRR19, RERE,
HSP90AB1, KDM1A, RAC3, SEPTIN5, YBX2, NSUN5, KDM5C, CHD8, C2CD2L, GDF9, LOC100132731, NUP155, LCORL, SPATA31H1, KLHDC10, AK7, HCG11, CEP170, SLC25A53, PTGR3, CCDC136, PER1, CBX1, ZBTB5, ZDHHC17,
TTC5, ZNF783, EMILIN3, HDHD5, IPO9, ARHGAP44, TMEM198, CLEC16A, CYTH2, KLHL35, CDCA5, KPNA2, SLC7A1, REEP1, TMEM237, PTDSS2, SEPT5-GP1BB, CHD6, LOC730098, PRR12, GRIN3A, MEAF6, MAPRE2, ODC1, DLGAP3,
DBIL5P, JPH3, RIMKLB, RETREG1, SPAG16, PRIM1, DNAJC24, PRORSD1P, RPS6KL1, MAPK12, TCF20, NASP, PAIP1, PCSK4, MYH10, CBFA2T2, B3GAT2, CPSF1, CLGN, MKS1, TTI1, PIK3C2A, TMEM164, DPYSL3, PNKP,
RPIA, CASKIN1, CARS1, FOXRED2, NUP98, HAGH, ATRN, MMP11, VWA5B2, C1QTNF3, MIAT, TCP11L1, NPTXR, ATF5, CDK11B, WDFY3, TLCD3B, RTL6, TBCD, TRAPPC9, CILP2, GDPD1, KMT5C, AGTPBP1, ZBED4,
TOP2A, KPNA5, GARRE1, LOC100506071, FZD3, ONECUT2, STIP1, IFT80, CLSPN, LOC283887, ARVCF, ATG13, RRM1, TSEN54, KBTBD4, LCMT1, STX1A, INTU, AHI1, PEX14, PUM1, DNAL1, LOC730101, LOC100507283, PPP2R5B,
UBQLN2, SYNGR3, DNAH3, USP31, NSUN2, TOPBP1, WDR90, ITGA2B, NDUFS6, ZNF775, UNC13A, IL4I1, HNRNPA2B1, DOC2A, MVB12B, SEC24B-AS1, DFFA, IMPACT, MAPK1IP1L, MAD2L1, TONSL, CREB1, MSH6, ING1, SLC25A22,
ASRGL1, NCAPH, ZFP69B, GRIN2C, TUBB3, UBR4, KLC1, FAM13A, CKB, INPP5E, MIR4751, DCAF7, RHBDD2, CBX2, STRADA, HSD11B1L, KLHL12, HNRNPA3, ATAD2B, ZNF785, SEZ6L2, POMK, SHPK, DPP3, NSG1,
TRIM24, RAB11FIP3, HECTD4, ZNF780A, FOXD2, ZNF696, RTN3, ABCA3, CNTROB, MANEAL, THOC2, PPM1G, DCAF10, TSGA13, ARMC5, ZFHX3, ZXDC, NUDT2, PHOX2A, CSNK1D, CAPRIN1, RAD54L2, HIP1, PSMC3IP, DBT,
RC3H2, KIF2C, TTC28-AS1, GRIK1, TMEM145, ADGRA3, AGO3, ZNF428, CPSF6, TUBA1B, KPTN, TBC1D24, KCTD12, AP4M1, PKD1, NEURL1, INTS2, AGO1, UPF3B, INCENP, ZNF273, C17orf58, IQCK, AKAP9, JMJD6,
AARS2, ZNF417, WBP2, HECW2, BLCAP, GALNT11, FGD3, EID2, PHRF1, SLC25A4, SLC16A8, UNK, SYP, HMGB2, UNC119B, FBXL14, GSTA4, MED12L, REV3L, MLF2, RALGPS1, ANKS1B, VLDLR, LOC100506985, FBXO10,
SYTL4, GLDC, ZNF607, HDHD2, NOTCH4, PDE6B, SPTB, NABP2, ZNF260, C17orf75, TNRC6C, PRKAR2B, TSR2, MPP2, LOC642236, ZNF496, NCAPG2, MEX3A, STRIP1, CDK11A, EMID1, ANKS1A, PRSS27, USP13, RCC2,
DNAJC6, CIMAP1B, POLR2D, IGSF9, HINT2, STOX1, PACRGL, CCDC87, HPSE, NOC2L, HIC2, AMT, DBNDD1, ZNF845, RRN3, TMEM151A, ZNF444, C22orf39, PXYLP1, APAF1, CCDC93, QSER1, FBRS, KBTBD7, HCFC1,
AGK, TNFRSF21, LUC7L, GPS1, GNAS, GK5, TSPAN33, GPAT4, ATP9A, DDX42, SUDS3, GRIP2, AGO4, ZSCAN9, OTULIN, TBC1D31, SERGEF, LOC100507520, ZNF805, EFHC1, MLLT11, ANGPT2, EBF4, ZNF574, LOC100287497,
MTMR7, TPGS2, ZFR2, RNF157, TRIM13, MYO10, RAB11FIP4, CARHSP1, MZT1, ZNF195, VRK3, LRRC49, ZNF320, ODF2, LOH12CR2, BMERB1, SRRM5, ACVR1B, NCOA6, ARL6IP6, TAF6, ALPK3, VPS13A, RUVBL1, HOOK1,
ZFP14, TCF4, MMP24, TMC7, BCL7A, ZBTB34, TNPO3, TM7SF2, ZNF132, RNGTT, RSPH9, SRC, STXBP5L, CADM4, LOC100287808, PTPRM, ALMS1P1, RNF138, CPEB3, ZNF551, POLR3K, HNRNPD, DDHD2, TUFM, GIGYF1,
DHX36, NARF, UBFD1, PAM16, TPM3P9, TXNL4A, TARDBP, MAGI2, MTFR1, ATL1, IPO8, ZNF507, TBC1D19, NCOA2, LMBR1L, ZNF766, JADE1, TSEN34, ARHGAP35, KMT2B, GPM6B, GUSBP15, SOX12, LINC01816, COL2A1,
ZSCAN21, MRPL38, ESF1, GATM, NT5M, B4GALNT3, UBR3, DOP1B, ULBP1, CACNA1A, TRIM36, AMACR, LUZP6, MTPN, C1QTNF3-AMACR, IRF2BP2, WDR35, ZNF286A, LOC728613, ASPNAT, ACTR5, EARS2, ZNF812P, ZKSCAN8, TBKBP1,
GTPBP1, INPP4A, PPM1E, RIMS3, GZF1, GPKOW, RBMX, HTT, PANX2, HNRNPUL2, MBD1, H1-10, ASNS, TRAPPC14, HNRNPL, ZNF525, KLHL15, WBP11, DPY19L2P2, PPFIA4, ZBTB40, H2AZ2, UBB, UPK3BL1, CLCN5,
SHISAL2B, EPB41, CEP44, C2orf72, FHOD3, BICDL1, SLC60A2, TRIM54, SAFB, TPPP, CBARP, MYEF2, SCG2, KCND1, CDC14B, TOP3A, B3GNT1, SLC33A2, CHCHD6, MARS1, GRK3, IL12RB2, FOXJ3, RUNDC1, CCDC77,
CASD1, SCHIP1, SMARCE1, RAB4B-EGLN2, PDCD2L, C2CD3, DENND5B, SLC35B4, NLGN2, TTBK2, NMRAL1, PRRC2A, KDM5B, RASIP1, NDRG4, MAML3, KIF17, NCOA7, LOC646719, ZMYM4, CDKAL1, DNAAF3, KCTD15, KLHDC9, BSX,
ANKRD46, LRIF1, MDC1, AFG2A, FUS, KIFC1, TRAF7, THAP9, BLTP1, PEX19, VBP1, FAM13A-AS1, SMARCA4, LOC100653061, ZNF264, MTX2, WDR45B, FAM216A, ELAPOR2, KIDINS220, MMD, CEP250, LOC150776, FKBP1B, POLA1,
INTS1, IFT74, FJX1, NUF2, TOB2P1, USP5, SMAP1, UBE2O, RAP1GAP, TFCP2, SEMA6A, PIAS2, IL17RD, ZNF3, PDRG1, PKIB, TTC7B, DGKE, DCTN5, CFAP263, CPE, LTBP4, DTX3, CCDC127, ZNF92,
HDAC2, LARP1B, GPAT2, LOC729162, PARP6, LOC100289092, PODXL2, SDHAP3, GGT7, CEP295, CCT5, EML6, PTPRG-AS1, CCDC191, MT-ND4L, PHF14, ZNF324B, INSRR, BAHCC1, RAB3B, PAPSS1, FZD1, FAAP100, CACNA1C, TIAM1,
CCDC14, RAD1, NUP160, EXOC3, TERF1, ARNT2, ZNF213, ZNF181, MED14, IQCJ-SCHIP1, TSG101, CDK5RAP2, LRRC74BNL, UCKL1, CFAP221, GLS2, GTSE1, ADNP, MAFG-AS1, CDC7, ABHD17B, UNC119, LOC100506276, SLC60A1, KASH5,
ZBTB33, IGFBP2, MSH2, AXIN1, ME2, SYNRG, SEMA6C, SLC25A15, RMC1, TERT, POLD3, WASF1, GLCCI1, MIF4GD, WDR7, PEX1, KCNMB4, CCDC74A, TDRKH, ARG2, TLCD5, SMAD9, WNK1, UBQLN1, CUX1,
HK2, SF3B2, ZNF81, ALOXE3, FRG1BP, OTUD3, EZH2, EPHA4, SKP2, MYCBP2, SINHCAF, MNAT1, GFER, ZNF786, SNRNP200, FGFBP3, CHST7, ASPHD2, ARHGEF26, PALM, ZNF548, GORASP2, ODAD3, CENPS, GDF1,
DOCK3, FGFR1, ZNF503, RBM26, RAB3A, SMARCB1, NICOL1, MYO6, CEP68, DIXDC1, PAIP2B, ZMYND19, NUP188, TAB1, CASKIN2, RAB4B, LRRC75A, PPP2R1A, FAM222A, ZNF704, ELAPOR1, DYNLL2, ZYG11B, NUDT3, HNRNPR,
ESPN, MAGOHB, MAPK11, CPLANE2, ODAD4, ZKSCAN2, IFT56, PROCA1, DISC1, TAPT1, PRAF2, MPIG6B, GCAT, RELCH, RCAN3, PIMREG, SAMD11, WDHD1, LINC00526, POLR3B, ZNF396, NUP205, UPF3A, HMGB3, JPT2,
DNAH7, WRAP73, TTL, ACACA, ATAD2, GNAO1, C1QL4, ANKRD50, CCDC167, C12orf75, AVL9, PUS7, VPS36, CRNDE, ETNK2, CHN1, ZNF749, SORL1, ZBTB35, RAPGEF4, TBC1D5, SBF2, CHD4, SMC1B, EFNA2,
APBB3, RPA1, LINC02210, CENPE, DMTF1, ZNF407-AS1, TTF1, PKN3, ROCK1, TMEM150C, GPLD1, PARP1, FOXK2, RAD51AP1, CIT, RPA2, FAM229B, MRPS30, SDHAF1, CLSTN3, TUBB2A, CAMK2B, MYBL1, SRRM2, UBE2T,
CCNJ, PKD1P1

Low expression (127):
DHX29, LEO1, PYM1, NCOA4, TRIP4, SAR1B, ATP5F1C, MBNL1, MRPL35, TIMM23, SKA2, WDR37, TRIM56, ERCC6, SNAP23, TMBIM4, C4orf33, MRPL54, LOC100289580, TAMM41, ARL6IP5, CUL2, AVEN, DNAJC1, MGAT1,
MBNL1-AS1, RAPGEF6, SNX12, COA6, EMC7, PGBD3, PPIB, LDLRAP1, HNRNPF, IGBP1, CCZ1B, TMOD3, GLRX, SLC12A4, NBR1, CIAO2A, ICAM3, KIN, ATE1OSP, RAB18, SAMM50, PCYT1A, PIGB, NUDT5, ELL,
SSU72, ZFAND6, APOL4, OCEL1, MAGT1, EFCAB11, SNX22, RFX1, AGPAT2, ATG9A, SP100, GBF1, ACBD5, UPF2, SLC30A5, MAP2K3, CTDSP1, PCLAF, APOBEC3D, ARPP19, TMEM87A, CASP4, GDI2, MORF4L1, SNORA73B,
TNFRSF1A, HERC4, CLTC, SNORA73A, RREB1, SP110, DCTN6, RPP38, NR1H2, ELOVL1, CLK4, PITRM1-AS1, STYXL1, B2M, LCAT, WHAMM, ATF1, FBH1, EIF2AK4, WARS2, SEC23IP, CSRNP1, MYL12B, MYL12A, PLEKHM1,
PIEZO1, HSPA14, HFE, MT-TL1, BMS1, SEC24A, GSTO1, ZDHHC16, GANC, CLDN15, NANS, HIGD1A, ATP6V0E1, FTX, BROX, MOB3C, TAGLN2, ADK, DLGAP1-AS2, MAN1B1, LASP1NB, TMEM144, YME1L1, S100A1, PARG,
BCL2A1, BAK1

Set: NCI-H1930
disease: carcinoma; classic small cell lung cancer (lung primary) (Cell Line Ontology, CLO_0008031)
